Enterococcus fsrC (Ente-cocc fsrC)
Therapeutic Target Database, preclinical target

Gene: Ente-cocc fsrC

Drugs by highest clinical status
Preclinical: ZBzl-YAA5911
